# positive regulation of cytoplasmic translation

Organism: Saccharomyces cerevisiae S288C
Source: Gene Ontology annotations
Aspect: biological process
Evidence codes: IBA biological aspect of ancestor; IDA direct assay; IMP mutant phenotype

Any process that activates or increases the frequency, rate or extent of cytoplasmic translation.

Genes annotated directly (3):
- TUB4 (gamma-tubulin): involved in, IMP (has input ROK1) PMID:26310304
- GIS2 (mRNA-binding translational activator GIS2): involved in, IDA PMID:21277287; IBA
- PFK2 (6-phosphofructokinase subunit beta): acts upstream of or within, IMP PMID:41816908

Identifier: GO:2000767
Parent terms: is a positive regulation of translation; is a regulation of cytoplasmic translation
Regulates: positively regulates cytoplasmic translation
